Organism: Homo sapiens
Source: Enrichr library Enrichr Users Contributed Lists 2020
Set type: gene lists contributed by users
Resource: https://maayanlab.cloud/Enrichr

Genes (201):
STMN4 MMEL1 NRP1 WSCD2 TBX10 ITIH1 ACTL6B IFI27L2 TSKS NEUROD2 CTNNA2 DQX1 ACTA1 BHLHE23 TTC9B LILRA6 CMKLR1 TMEM255A SMIM18 NOVA2 CAMK1G FAIM2 LILRA4 FXYD7 DAND5
ONECUT3 CCNA1 SYT4 LRP1B KCNJ9 SNTG1 KCNA6 OTOF LRRC4B CNGA3 P2RX2 HECW1 SLC6A12 MEIS3 REN CACNG7 STK32A PPP1R1C LILRB2 SHISA6 TMEM151B CFC1 PRRX2 LILRB1 PTPRH
FNDC11 GIPR SVOP JPH4 PVALB XKR4 NCCRP1 OLIG1 AMER2 CFC1B GATA5 TMEM151A SCG2 SLC8A2 CSHL1 TMEM179 KCNJ2 LSP1 GRIA2 GRIA3 ZNF467 CD7 PCDH8 LGI1 CHRNA2
PCP4L1 HES5 CBLN2 GREM2 RGS11 GH1 IL17B ATP4A ADCY5 LILRA2 DNER CRYBA1 MAPK11 RIMS2 SAMD11 KCNK3 PPP1R16B OLFM2 LILRA5 KCNH6 CELF5 CCDC184 SUSD4 CAPN12 PAPPA
SEZ6 P2RX3 LRRTM3 PCDHA4 TPBGL TRH KCNA2 SIT1 PDE10A PRPH CRHR1 AQP5 SST SYN1 GNG7 LILRA3 RAB3C SCN7A CALN1 TMPRSS6 SYT13 PCSK1N CABP2 GH2 SHISA7
KCNT1 PRR35 ECM2 MYLK3 HEPACAM2 KISS1 PLD4 CSH1 GNG8 DTX1 ELAVL4 CNGB1 LRRN3 DUSP10 HES2 DDC LILRB5 HHATL SLC32A1 VSTM2A MB KCNH7 SHD BDKRB2 CLDN6
IFI27L1 LMTK3 PALM3 PID1 SLC17A6 KCNMB2 CSH2 SCN2A CDK5R2 PLCL1 SEZ6L AMER3 ADAM12 RASAL1 COL20A1 CHRNA4 HTR5A CAPN8 IFI27 GDAP1L1 KCNJ6 LINC02210-CRHR1 LGI3 EPHA10 KCNB1
EPHA5 LHFPL5 SYT5 SCG3 TLX2 PCDHA10 CDH3 COL11A2 PPP1R1A HRH3 LILRA1 ARHGAP27 NRSN1 MEIS3P1 TMEM132B MEIS3P2 KCNQ1 B3GNT8 TH PRKCB PAMR1 C1QL4 CRYAA PTPRN ST8SIA1
TUBB4A

Gene set: LUHMES dopa-neuron differentiation >5x
